Organism: Drosophila melanogaster
Source: Alliance of Genome Resources disease annotations
Evidence codes: IEA electronic annotation

Associated genes (1):
- opa (odd paired): implicated via orthology, IEA based on ZIC2 (Hsa), Zic2 (Mmu)

Disease: holoprosencephaly 5
A holoprosencephaly that has material basis in heterozygous mutation in the ZIC2 gene on chromosome 13q32.
Identifier: DOID:0110878
Synonyms: HPE5; ZIC2-RELATED CONDITION
Parent terms: is a autosomal dominant disease; is a holoprosencephaly
